Organism: Homo sapiens
Source: miEAA, GO Annotations indirect mature

microRNAs (193):
hsa-miR-1237-5p, hsa-miR-3614-5p, hsa-miR-4780, hsa-miR-455-3p, hsa-miR-32-5p, hsa-miR-4799-5p, hsa-miR-527, hsa-miR-4296, hsa-miR-328-5p, hsa-miR-4322, hsa-miR-92a-3p, hsa-miR-373-3p, hsa-miR-4795-3p, hsa-miR-6086, hsa-miR-202-3p, hsa-miR-6849-3p, hsa-miR-576-5p, hsa-miR-488-3p, hsa-miR-6504-3p, hsa-miR-363-3p, hsa-miR-515-3p, hsa-miR-6734-3p, hsa-miR-5001-5p, hsa-miR-6773-5p, hsa-miR-6885-5p,
hsa-miR-4680-5p, hsa-miR-339-5p, hsa-miR-146b-3p, hsa-miR-651-3p, hsa-miR-148b-3p, hsa-miR-130a-3p, hsa-miR-6724-5p, hsa-miR-7976, hsa-miR-155-5p, hsa-miR-224-5p, hsa-miR-302e, hsa-miR-1291, hsa-miR-5089-5p, hsa-miR-152-3p, hsa-miR-6830-5p, hsa-miR-4747-3p, hsa-miR-4458, hsa-miR-548n, hsa-let-7g-5p, hsa-miR-3133, hsa-miR-372-3p, hsa-miR-3620-5p, hsa-miR-542-3p, hsa-miR-5586-5p, hsa-let-7a-5p,
hsa-miR-4697-3p, hsa-miR-6851-3p, hsa-miR-520a-5p, hsa-miR-19b-3p, hsa-miR-148a-3p, hsa-miR-301b-3p, hsa-miR-526b-3p, hsa-miR-520h, hsa-miR-6890-3p, hsa-miR-4646-3p, hsa-let-7c-5p, hsa-miR-520b-3p, hsa-miR-4691-5p, hsa-miR-3666, hsa-miR-4697-5p, hsa-miR-4276, hsa-miR-4469, hsa-miR-3127-3p, hsa-miR-520a-3p, hsa-miR-454-3p, hsa-miR-33b-3p, hsa-miR-550b-2-5p, hsa-miR-1227-3p, hsa-miR-519c-3p, hsa-miR-302c-3p,
hsa-miR-17-5p, hsa-miR-548az-5p, hsa-miR-4656, hsa-miR-520d-3p, hsa-miR-520c-3p, hsa-miR-4425, hsa-miR-4257, hsa-miR-5689, hsa-let-7d-5p, hsa-miR-186-3p, hsa-miR-302d-3p, hsa-miR-425-3p, hsa-miR-20b-5p, hsa-miR-4795-5p, hsa-miR-25-3p, hsa-miR-4498, hsa-miR-203a-3p, hsa-miR-5702, hsa-miR-6075, hsa-miR-519e-3p, hsa-miR-1587, hsa-miR-7151-3p, hsa-miR-4488, hsa-miR-6516-5p, hsa-miR-3147,
hsa-miR-7703, hsa-miR-520e-3p, hsa-miR-937-5p, hsa-miR-2467-3p, hsa-miR-6749-3p, hsa-miR-302b-3p, hsa-let-7b-5p, hsa-let-7i-5p, hsa-miR-6828-5p, hsa-miR-6124, hsa-miR-223-3p, hsa-miR-520g-3p, hsa-miR-1203, hsa-miR-6720-5p, hsa-miR-6775-3p, hsa-miR-519a-3p, hsa-miR-6840-3p, hsa-miR-4252, hsa-miR-619-5p, hsa-miR-762, hsa-miR-4433a-5p, hsa-miR-296-5p, hsa-miR-4500, hsa-miR-6512-3p, hsa-miR-4325,
hsa-miR-4267, hsa-miR-335-5p, hsa-miR-92b-3p, hsa-let-7e-5p, hsa-miR-519b-3p, hsa-miR-4438, hsa-miR-6499-3p, hsa-miR-520f-3p, hsa-miR-6500-3p, hsa-miR-652-3p, hsa-miR-130b-3p, hsa-miR-6842-3p, hsa-miR-519d-3p, hsa-miR-525-5p, hsa-miR-888-5p, hsa-miR-6506-5p, hsa-miR-4285, hsa-miR-4312, hsa-miR-518a-5p, hsa-miR-4263, hsa-miR-302a-3p, hsa-miR-4433b-5p, hsa-miR-106a-5p, hsa-miR-30a-5p, hsa-miR-4492,
hsa-miR-126-5p, hsa-miR-6756-3p, hsa-miR-6792-3p, hsa-miR-512-3p, hsa-miR-4265, hsa-miR-4675, hsa-miR-367-3p, hsa-miR-4509, hsa-miR-5193, hsa-miR-4313, hsa-miR-377-5p, hsa-miR-433-5p, hsa-miR-3194-5p, hsa-miR-6887-3p, hsa-miR-5589-5p, hsa-miR-29b-1-5p, hsa-miR-5787, hsa-miR-4744, hsa-miR-4295, hsa-miR-2277-3p, hsa-miR-301a-3p, hsa-miR-6807-5p, hsa-miR-93-5p, hsa-miR-4667-3p, hsa-miR-4505,
hsa-miR-4726-3p, hsa-miR-605-5p, hsa-miR-19a-3p, hsa-miR-3178, hsa-miR-548t-5p, hsa-miR-6829-5p, hsa-miR-3652, hsa-miR-4511, hsa-miR-4479, hsa-miR-20a-5p, hsa-miR-3180-5p, hsa-miR-106b-5p, hsa-miR-4430, hsa-miR-766-3p, hsa-let-7f-5p, hsa-miR-98-5p, hsa-miR-4731-5p, hsa-miR-4741

microRNA set: potassium:chloride symporter activity (GO:0015379)
